Gene set: basolateral plasma membrane
Species: Homo sapiens
Database: Harmonizome dataset GO Cellular Component Annotations 2023
Description: The region of the plasma membrane that includes the basal end and sides of the cell. Often used in reference to animal polarized epithelial membranes, where the basal membrane is the part attached to the extracellular matrix, or in plant cells, where the basal membrane is defined with respect to the zygotic axis. (Gene Ontology, GO_0016323)
Link: http://amigo.geneontology.org/amigo/term/GO:0016323
Set type: cellular component
Association: gene-cellular component associations from curated gene annotations
Measurement: association by literature curation

Genes (172):
NAIP, CDH17, SLC19A1, NUMB, CEACAM5, SLC4A2, SLC2A1, ABCC3, CA11, SLC16A3, ERBB2, SLC4A4, NOD2, SLC47A1, MTTP, ABCC10, SLC4A7, AURKA, PTH1R, SLC7A7, CLDN19, SLC7A1, RHCG, SLC7A8, TRPC4,
SLC16A7, ATP7B, VSIG1, LRRK2, IDE, SLC4A1, AQP7P3, SLC16A8, FOLR1, UMOD, SLC16A1, PKD1, LDLR, BEST1, ABCC5, ADRA2A, SLC26A6, ABCC6, DSTYK, SLC26A10P, ATP2B1, SLC39A5, CASK, SLC22A8, SLC22A2,
STX2, SLC43A2, EZR, HEPH, LIN7B, ADCY8, SLC3A2, SLC13A3, MYO1D, CALHM1, AQP7, TLR9, STX4, B4GALT1, RHBG, ANXA2, KCNQ1, CD44, TFRC, ERBB3, SLC43A3, SLC7A5, ATP1A1, PDZD11, SLC41A1,
SLC51B, SLC39A14, TSHR, SLC10A1, ANK1, LOC100509620, ATP7A, CXADR, SLC29A2, SLC4A10, SLC23A2, CD81, AQP9, EPB41, SLC22A1, SLC31A1, SLC6A9, ABCC4, KCNC2, SPEF1, ABCA8, SLC26A1, BSND, CA4, NOD1,
SLC30A1, SLC16A10, SLC40A1, TEK, AQP10, LRP1, ERBIN, TGFA, ENPP1, SLC6A6, ATP6V1B1, SLC4A9, SLC4A11, SLC22A9, ANK3, NEDD9, SLC14A1, RAB17, SLC6A13, SLC26A5, SLCO1C1, MARVELD2, C5AR1, EPCAM, AQP3,
AQP8, SLC46A1, SLC16A12, LIN7A, MYL1, SLC22A7, FLOT2, SLC22A3, MYO1A, AQP4, SLC29A4, SLC26A7, ERBB4, ABCB11, CADM1, SLC22A6, ATP1B3, PDGFB, NKD2, SLC39A8, LIN7C, PIANP, SLC38A1, PDPN, AJAP1,
ABCC1, DLG1, SLC29A1, AQP1, ALPK2, FLOT1, ANK2, EGFR, GPIHBP1, CALHM3, SLC51A, NDRG4, FRMPD2, KCNJ4, PLPP3, SLC12A6, CNNM2, TJP1, LPO, SLC5A6, CLDN1, CTNNB1
